PMC10318747-12864 2023 9472 MOESM2 ESM.xlsx-OCI-AML3 30Min Vs Control-Unnamed 1 RUNX2
Homo sapiens, Enrichr library Rummagene transcription factors

Study: PMC10318747
Set type: gene sets mined from supplementary tables of open-access papers
Resource: https://rummagene.com/

Genes (239):
CBY2, ZC2HC1C, PSG4, SPRY2, TP63, SHISAL1, DLG5, OLFML1, KRTAP10-5, NUTM2D, CCDC3, DENND2B, TSTD1, CEACAM7, NISCH, CSH2, SNAI1, CYP2D7, TRAPPC13, FMN1, DYRK1B, TBC1D9, KRTAP10-11, PHLDA1, TBXA2R,
TNF, TBC1D30, PARP16, NR4A2, NUTM2F, NUTM2G, PRSS12, OR6B2, VWCE, GZMK, NPY4R, GLIS2, KRTAP10-10, CLDN6, LIF, PGAM1, ERGIC1, GALNT3, PLK2, EGR4, KRTAP10-6, ITPR2, IBA57, PSG1, SCN4A,
BDNF, EGR1, CCDC159, RTL5, PMAIP1, TRAF3IP2, NR4A3, TTYH1, CEACAM5, SPACDR, GRB7, ATP4B, MFAP4, FAM135A, RGS2, NUTM2B, CSHL1, KRTAP10-1, SET, RHOB, INPP5D, NEXMIF, NRN1, NHS, CEACAM6,
AQP7P3, EIF3F, PTPN3, SNAI2, GRAMD1B, CCL2, NUTM2A, RSPH9, IER2, DNAI3, EPHX2, BTG2, KRTAP10-9, SETSIP, KCNJ2, PSG3, PRMT8, PSG9, KRT84, SUCNR1, TXNDC2, NPY4R2, FAM167A, MEAK7, NFKBID,
TRIB1, JUN, PGAM4, BTN2A1, NR4A1, EVX2, PTGS2, KRTAP10-12, MEIOC, IL10, SFRP2, IER3, EGR3, IKZF2, TWIST1, SOWAHC, FOSB, CCL3L1, KRTAP10-8, EGR2, SMIM14, ZFP36, HRK, LIX1, ACKR3,
MICALL2, CCL3L3, OSM, PRAM1, FOXJ1, CTSO, MTARC1, NDST3, AP1S3, RSAD2, SCARF2, NUTM2E, DRC11, TSTD3P, CCDC51, PLEKHG6, TECPR2, WNT4, CUEDC1, KDM4C, FAM110B, LCN15, TNP1, CLDN12, DTHD1,
PSG8, TMEM25, NUP188, PSG6, KIF26B, DUSP2, SPARC, ZNF566, PITPNM3, HMBS, CD80, CYP2D6, MYADML2, KRTAP10-3, KRTAP10-4, KRT26, NFKBIZ, WDR72, WDR47, OAS3, DLX6, JUNB, SLC9A9, BTN2A3P, GNG8,
ACTRT3, TMEM47, GCHFR, KRTAP10-2, RUSC2, DND1, IL1B, ALKAL1, ICAM5, IFIH1, OR2V1, DUSP1, GH2, SBSPON, ZG16, SERPINA3, OR4D10, CCL18, PIM3, CEACAM1, DCUN1D4, DCHS2, VIM, BMP6, SLC41A3,
LOX, DTD2, MSC, MPO, GPIHBP1, NKX2-8, BSND, RNF32, BTN2A2, BRD10, FOS, GH1, CD79A, ABCC3, ARL4A, CSRNP1, C3AR1, OR51M1, ATP6V1C2, LAMTOR3, HBEGF, CCL3, AQP7B, RTBDN, ZFP36L1,
PPP1R1A, CSH1, CAMKMT, PSG7, PRRT1, SPDYE4, ASRGL1, MYRF, OR10AG1, SLC10A6, AQP7, ADAMTS1, PNOC, FAM217A
